Organism: Homo sapiens
Source: PathWhiz, Enrichment Map gene sets

Genes (7):
TUBB1 ABCG2 TUBA1B ABCB1 SLCO1B3 ABCC1 ABCC2

Pathway: Docetaxel Action Pathway
Identifier: PW000240
